Organism: Homo sapiens
Source: Rat Genome Database disease ontology annotations
Evidence codes: IAGP association of genotype and phenotype

Genes annotated directly (1):
- ZNF292 (zinc finger protein 292): IAGP from ClinVar; IAGP from OMIM; IAGP from ClinVar PMID:25741868; 2 more

Disease: autosomal dominant intellectual developmental disorder 64
An autosomal dominant intellectual developmental disorder characterized by mildly to severely impaired intellectual development (ID) with speech delays that has material basis in heterozygous mutation in the ZNF292 gene on chromosome 6q14.
Identifier: DOID:0061037
Synonyms: autosomal dominant mental retardation 64; MRD64
Parent terms: is a autosomal dominant intellectual developmental disorder
